Gene set: Coxsackievirus A6 3C protein
Species: Homo sapiens
Database: Enrichr library Virus-Host PPI P-HIPSTer 2020
Set type: human proteins that interact, or are predicted to interact, with a virus or viral protein
Resource: http://phipster.org/

Genes (9):
GRB2 STAT3 SRC ATM BRCA1 STAT1 CD8A ITGA4 EP300
